Organism: Homo sapiens
Source: Enrichr library BioPlex 2017
Set type: proteins that physically interact with the named protein or belong to its complex
Resource: http://bioplex.hms.harvard.edu/

Genes (30):
CCT3, ACTR10, CAPZA2, GPS2, SCIN, PDGFD, UQCRH, CSPP1, DCTN4, DCTN5, BMERB1, DCTN6, C4BPB, DCTN2, KLHL2, PDCL3, CAPZB, CCT7, RIC8A, DEFB127, GSN, LOC554223, ACTR1A, DCTN3, DCTN1,
RPS19BP1, NGEF, CCT2, SCCPDH, MIS18A

Set: ACTR1B
